Organism: Rattus norvegicus
Source: Rat Genome Database disease ontology annotations
Evidence codes: ISO sequence orthology; ISS sequence or structural similarity

Genes annotated directly (3):
- Chrm1 (cholinergic receptor, muscarinic 1): ISO PMID:17764462
- Cacna1b (calcium voltage-gated channel subunit alpha1 B): ISO PMID:16289869
- Cacna1a (calcium voltage-gated channel subunit alpha1 A): ISS from MouseDO

Disease: Lambert-Eaton myasthenic syndrome
A neuromuscular junction disease that is characterized by an abnormality of acetylcholine (ACh) release at the neuromuscular junction which results from an autoimmune attack against voltage-gated calcium channels (VGCC) on the presynaptic motor nerve terminal.
Identifier: DOID:0050214
Synonyms: Eaton-Lambert Myasthenic-Myopathic Syndrome; Eaton-Lambert syndrome; LEMS; myasthenic-myopathic syndrome of Eaton Lambert
Parent terms: is a autoimmune disease of musculoskeletal system; is a autoimmune disease of peripheral nervous system; is a neuromuscular junction disease; is a Nervous System Paraneoplastic Syndromes
